Gene set: Batten Disease
Species: Homo sapiens
Database: Enrichr library Rare Diseases GeneRIF ARCHS4 Predictions
Set type: genes associated with a disease
Resource: https://www.ncbi.nlm.nih.gov/gene/about-generif

Genes (200):
WDR81, RP11-295K3.1, CHMP4B, FTL, GAK, ADA2, LACTB, NPC2, GPR84, ATP6V1B2, NFKB2, ATP6AP1, TNFRSF1B, PI4K2A, AMDHD2, MYO9B, MAFB, SDF4, C3AR1, ACP5, C1QC, ABCD1, SPI1, CSF1R, C5AR1,
WBP2, PLEKHO2, FOLR2, ZC3H12A, FCGRT, EPB41L3, NAGLU, ATP6V0C, TLR2, NR1H3, PIM3, SBNO2, PSAP, PILRA, TICAM1, ARHGEF2, TMEM63B, FTH1, PPARD, CEBPB, SRXN1, METRNL, CTSB, NINJ1, TMEM51,
CTSD, ICAM1, ZFYVE28, EMILIN2, BCL3, SIGLEC1, SIRPA, NFKBIE, VAC14, SLAMF7, C1QA, CYP27A1, ADAP2, ABHD12, KIAA0930, FLVCR2, TMBIM1, MMP9, GPNMB, DAGLA, ARL8A, TRAF1, RNASE1, LILRB4, OSCAR,
GRN, CH507-9B2.1, DPP7, SLC15A3, ACP2, MGAT1, TPRA1, ITGAX, IL1RN, CLCN7, TCIRG1, CMKLR1, SEMA6B, CTSH, ASAH1, GAA, IER3, SPHK1, CD163, PNPLA6, HMOX1, CXCL16, LILRB2, NCF2, GNS,
CCR5, TOLLIP, FUCA1, PFKFB3, CCRL2, AP5Z1, MAN2B1, FAM20C, HEXB, LILRB5, UNC93B1, STK40, CTSL, TOM1, ARHGAP31, HCK, MAPKAPK2, NUCB1, DRAM1, SIGLEC9, HELZ2, ARHGEF10L, TNFRSF14, TPCN1, GRINA,
SRC, ACSL1, PLA2G7, RXRA, SLC49A3, SQOR, RAB5C, TYROBP, SPSB1, KCNK13, PKD2L1, TNFAIP2, GRAMD1A, PIP5K1C, SLC2A6, TMEM127, TNIP1, AMPD3, SLC43A2, RAB7B, PIK3R5, CAPG, IFNGR2, MOB3C, IFI30,
TYMP, USF2, PLEKHM2, MMP19, RASSF4, LHFPL2, ABR, RAPGEF1, PRKCD, OGFR, ARAP1, CD14, NPL, CTSZ, PLAUR, ITPK1, AP5B1, CYBB, LGMN, ARHGEF11, MSC, GAS7, RAB20, PDXK, SLC26A11,
CREG1, GNB2, PLD3, EHD1, SLC36A1, AGAP3, STAB1, SLC37A2, TNS3, FPR3, RAB35, SLAMF8, CCR1, RELB, CD4, RNF19B, ATP6V0D1, CD81, LAMP1, GM2A, NAPA, TREM2, CD68, CTSA, VSIG4
